polynucleotide 5'-hydroxyl-kinase activity
Arabidopsis thaliana, Gene Ontology annotations

Catalysis of the reaction: NTP + 5'-dephosphopolynucleotide = NDP + 5'-phosphopolynucleotide. The polynucleotide may be DNA or RNA.

Identifier: GO:0051731
Synonyms: 5'-dephosphopolynucleotide kinase activity; 5'-hydroxyl polynucleotide kinase activity; polynucleotide 5'-hydroxy-kinase activity; polynucleotide 5'-hydroxyl kinase (phosphorylating) activity
Parent terms: is a phosphotransferase activity, alcohol group as acceptor; is a nucleobase-containing compound kinase activity
Child terms with annotated genes: ATP-dependent polynucleotide 5'-hydroxyl-kinase activity (1)
Aspect: molecular function
Evidence codes: IBA biological aspect of ancestor; IEA electronic annotation; ISS sequence or structural similarity

Genes annotated directly (3):
- AT5G11010 (Pre-mRNA cleavage complex II protein family): enables, IEA; ISS; IBA
- CLPS5 (CLP1-similar protein 5): enables, IEA; IBA
- CLPS3 (CLP-similar protein 3): enables, IEA; IBA

Further genes annotated to more specific terms (1):
- AT3G14890 (phosphoesterase)
